Organism: Homo sapiens
Source: miEAA, NPInter mature

microRNAs (1):
hsa-miR-15b-5p

microRNA set: MTMR6
